NR1H2 (nuclear receptor subfamily 1 group H member 2)
Homo sapiens, ChEA3 tissue library, lung

Content: genes co-expressed with the factor in samples of this tissue

Co-expressed genes (300):
CNPY3, FBXW5, MAP2K3, GPR108, BCAP31, ACADS, RNASEK, SHARPIN, AGTRAP, STX11, BORCS6, GUK1, FBXL15, RNH1, MAF1, INPP5K, TREX1, PCIF1, PEF1, ARAF, FTH1, NAPA, TMBIM1, ARF1, ORAI1,
SPSB3, DPP7, RNF10, MFNG, ADIPOR1, ZNF524, BCL7B, AGPAT2, RNPEPL1, SURF1, SLC61A1, TBC1D25, ATP6AP1, CCND3, THAP11, ABHD14B, MAP1LC3B, VPS28, MOB2, IL10RB, CHST7, CCDC22, TEX264, DOK2, POR,
ATP6V0D1, TMEM222, RAB4B, NFKBIE, TOLLIP, SNX11, ZNF574, CD40, ZNF672, UBAP1, PEPD, TSPO, DOK1, ISCU, VSIR, EIF1B, WBP2, CRELD1, R3HDM4, SQOR, RILP, DNAJB9, COMMD7, MIF4GD, BCL3,
RHBDD2, SNAPC2, TAGLN2, TOM1, PPP1R11, TINF2, DEDD2, PHF1, COMT, ICAM2, CD300A, ORAI3, BSCL2, WDR45, NINJ1, RELB, STXBP2, EHD1, B3GALT4, CREM, HPCAL1, GSTO1, ZFAND2B, SPATA2L, ADORA2A,
PILRA, SLC10A3, PIP4P1, TNIP2, SLC25A11, MUL1, DPEP2, TWF2, GPR137, SNX3, TMEM9B, DHRS3, BAK1, ANXA7, CARD19, PIM3, SNX17, CDKN2D, STK40, PPP4C, FCER1G, MIIP, TSSC4, WI2-1896O14.1, FERMT3,
RPS6KA1, MAP3K8, RNF5, JMJD6, ARID5A, GET3, TIPE2, LSM10, ABTB1, ABHD8, MED16, EGLN2, RAB20, TMEM115, SIRT2, ABHD4, GPR137B, TBC1D10A, UBE2L6, GRB2, CD300C, TPRA1, CEBPB, CD53, GCHFR,
DDIT3, UNC93B1, GNA15, STAT5A, THEMIS2, CDK2AP2, YWHAH, COX14, IKBKG, FBXO7, RIN3, OSTF1, ST6GALNAC4, CDK9, NUDT18, FGR, CRAT, FPGS, NUCB1, KAT5, CHIC2, FXYD5, SDHAF1, PLEKHB2, SCAND1,
RIPK2, PDE6G, SCAMP2, IRAK2, CD82, DEGS1, SYNGR2, SHKBP1, GATA3, PNRC1, PRR7, RPS19BP1, UBL7, OAZ1, SLC2A6, SELENOK, NRBF2, CNPPD1, SIAH2, CMTM3, ARPC1B, FBXO6, TPP1, BCKDK, ATP6V1F,
TMEM50A, BCKDHA, LDHD, SELENOT, NFKBIL1, ALAS1, OASL, MOSPD3, BACC1, CYBA, RNASET2, NRBP1, DEDD, RGS19, YPEL5, SMIM29, HAPLN3, HLA-E, ECH1, CLPP, SLC75A1, AIP, CAPG, EMP3, SPG21,
SMPD2, GYPC, GTF2B, AKIRIN2, BANP, CYP27A1, GMFG, AVPI1, LMAN2, ACOT4, HILPDA, UBE2F, SECTM1, TMEM219, SIGIRR, AKR7A2, DAZAP2, HTRA2, SSNA1, ALKBH5, TUSC2, MGAT1, NCF1C, TMEM140, DDIT4,
ABCG1, RAB33A, ZDHHC12, PIK3AP1, NFKB1, TALDO1, RAB39B, JUND, RELA, MKRN1, C3AR1, CEACAM21, NDUFAF3, TNFSF9, TBXAS1, NFIL3, CLIC3, SOWAHD, PIM1, MAP2K1, TMUB1, SLC29A3, CD99, PSMB10, KLHDC8B,
ADCK2, HLA-C, PLIN2, TMEM109, ARHGDIB, PLEKHO2, ERP44, SELENOS, PPCS, SIGLEC7, TAP1, ANKRD37, LPXN, GPX4, FRAT1, ATP6V0B, PPP1R15A, CCDC12, SERTAD1, CDIPT, TOR2A, MPG, ABHD5, RASSF1, KCNA3
